BAY-707
Homo sapiens, Probes & Drugs

Targets (18):
- GABRA1 (gamma-aminobutyric acid type A receptor subunit alpha1): biochemical pActivity 5.81
- GABRA2 (gamma-aminobutyric acid type A receptor subunit alpha2): biochemical pActivity 5.81
- GABRA3 (gamma-aminobutyric acid type A receptor subunit alpha3): biochemical pActivity 5.81
- GABRA4 (gamma-aminobutyric acid type A receptor subunit alpha4): biochemical pActivity 5.81
- GABRA5 (gamma-aminobutyric acid type A receptor subunit alpha5): biochemical pActivity 5.81
- GABRA6 (gamma-aminobutyric acid type A receptor subunit alpha6): biochemical pActivity 5.81
- GABRB1 (gamma-aminobutyric acid type A receptor subunit beta1): biochemical pActivity 5.81
- GABRB2 (gamma-aminobutyric acid type A receptor subunit beta2): biochemical pActivity 5.81
- GABRB3 (gamma-aminobutyric acid type A receptor subunit beta3): biochemical pActivity 5.81
- GABRD (gamma-aminobutyric acid type A receptor subunit delta): biochemical pActivity 5.81
- GABRE (gamma-aminobutyric acid type A receptor subunit epsilon): biochemical pActivity 5.81
- GABRG1 (gamma-aminobutyric acid type A receptor subunit gamma1): biochemical pActivity 5.81
- GABRG2 (gamma-aminobutyric acid type A receptor subunit gamma2): biochemical pActivity 5.81
- GABRG3 (gamma-aminobutyric acid type A receptor subunit gamma3): biochemical pActivity 5.81
- GABRP (gamma-aminobutyric acid type A receptor subunit pi): biochemical pActivity 5.81
- GABRQ (gamma-aminobutyric acid type A receptor subunit theta): biochemical pActivity 5.81
- HTR1A (5-hydroxytryptamine receptor 1A): biochemical pActivity 5.0
- NUDT1 (nudix hydrolase 1): inhibitor; biochemical pActivity 8.64; cellular pActivity 8.12
